NONHSAG038212
Homo sapiens, miEAA, NPInter mature

microRNAs (2):
hsa-miR-423-5p, hsa-miR-489-3p
